# Fanconi anemia complementation group B

Organism: Danio rerio
Source: Alliance of Genome Resources disease annotations
Evidence codes: IEA electronic annotation

A Fanconi anemia that has material basis in mutation in the FANCB gene on chromosome Xp22.

Associated genes (1):
- fancb (FA complementation group B): implicated via orthology, IEA based on FANCB (Hsa)

Identifier: DOID:0111098
Synonyms: FA2; FACB; FANCB; Fanconi pancytopenia type 2
Parent terms: is a X-linked recessive disease; is a Fanconi anemia
